decreased cell growth rate
Drosophila melanogaster, FlyBase phenotype annotations (phenotypic class, or the anatomical structure affected)

Phenotype that is an decrease in any kind of rate (e.g. speed, frequency) of cell growth (GO:0016049) in a whole animal or in some specific organ tissue or clone of cells compared to wild-type.

Identifier: FBcv:0000718
Synonyms: reduced cell growth rate
Parent terms: is a abnormal cell growth
Aspect: phenotypic class

Genes whose perturbation gives this phenotype (13):
- Archease (archease): Archease<c01013> (second instar larval stage, conditional) PMID:25961792
- Atg18a (Autophagy-related 18a): Atg18a<KG03090> PMID:19786572; Atg18a<Δ585> PMID:19786572
- BHD (Birt-Hogg-Dube): BHD<null> (recessive) PMID:23799055
- Dcr-1 (Dicer-1): Dcr-1<Q1948X> (somatic clone, third instar larval stage) PMID:20400939; Dcr-1<Q1147X> (somatic clone, third instar larval stage) PMID:20400939; Dcr-1<Q1147X> (somatic clone) PMID:20400939
- Dis3 (Dis3): Dis3<1> (second instar larval stage, somatic clone) PMID:27029730; Dis3<2> (second instar larval stage, somatic clone) PMID:27029730
- InR (Insulin-like receptor): InR<574> (somatic clone) PMID:21750678
- jub (Ajuba LIM protein): jub<E1> (somatic clone) PMID:21402878
- Myc (Myc): Myc<PL35> (somatic clone) PMID:16260605; Myc<PG45> (somatic clone) PMID:16260605
- ovo (ovo): ovo<D1> PMID:17656094
- Torsin (torsin): Torsin<KO78> (larval stage) PMID:27453503
- Wdr24 (WD repeat domain 24): Wdr24<1> PMID:27166823; Wdr24<1> (cell autonomous, germline clone) PMID:27166823; Wdr24<1> (cell autonomous, somatic clone) PMID:27166823
- wnd (wallenda): wnd<3> (recessive, third instar larval stage, conditional) PMID:27268300
- Xbp1 (X box binding protein-1): Xbp1<k13803> (second instar larval stage, conditional) PMID:25961792
